positive regulation of smooth muscle contraction
Macaca mulatta, Gene Ontology annotations

Any process that activates or increases the frequency, rate or extent of smooth muscle contraction.

Identifier: GO:0045987
Synonyms: up regulation of smooth muscle contraction; up-regulation of smooth muscle contraction; upregulation of smooth muscle contraction
Parent terms: is a regulation of smooth muscle contraction; is a positive regulation of muscle contraction
Regulates: positively regulates smooth muscle contraction
Child terms with annotated genes: positive regulation of uterine smooth muscle contraction (3); positive regulation of gastro-intestinal system smooth muscle contraction (1); positive regulation of vascular associated smooth muscle contraction (2)
Aspect: biological process
Evidence codes: IBA biological aspect of ancestor; IEA electronic annotation; ISS sequence or structural similarity

Genes annotated directly (1):
- F2R (coagulation factor II thrombin receptor): involved in, ISS

Genes annotated directly: involved in, IBA (4):
EDN1 EDN2 EDN3 NMU

Genes annotated directly: involved in, IEA (7):
ADRA1A, CHRM3, CTTN, MYOCD, PROK2, SPHK1, SRF

Further genes annotated to more specific terms (6):
OXTR, GPER1, UTS2R, OXGR1, OXT, SPX
